microRNA set: RORB
Species: Homo sapiens
Database: miEAA, NPInter mature

microRNAs (4):
- hsa-miR-10a-3p
- hsa-miR-10b-3p
- hsa-miR-214-3p
- hsa-miR-299-3p
